Organism: Mus musculus
Source: CellMarker 2.0
Tissue: Undefined
Condition: normal

Marker genes (3):
- Adgre1 (adhesion G protein-coupled receptor E1): reported as F4/80; experiment (PMID 31414712); review (PMID 32038642)
- Itgam (integrin alpha M): experiment (PMID 31414712)
- Cd68 (CD68 antigen): review (PMID 32038642)

Cell type: Kupffer cell, Undefined
Cell Ontology: CL:0000091
Papers: Bhlhe40 and Bhlhe41 transcription factors regulate alveolar macrophage self-renewal and identity. The EMBO journal 2019 (PMID 31414712) | The Interplay Between Tissue Niche and Macrophage Cellular Metabolism in Obesity. Frontiers in immunology 2020 (PMID 32038642)
